RPS10P11 (Homo sapiens): relations recorded in curated interaction databases

RPS10P11 interacts with EWSR1 (BioGRID) [PMID 24999758].